translational elongation
Schizosaccharomyces pombe, Gene Ontology annotations

The successive addition of amino acid residues to a nascent polypeptide chain during protein biosynthesis.

Identifier: GO:0006414
Synonyms: translation elongation
Parent terms: is a macromolecule biosynthetic process; part of translation
Child terms with annotated genes: cytoplasmic translational elongation (44); translational frameshifting (2); mitochondrial translational elongation (4)
Aspect: biological process
Evidence codes: IBA biological aspect of ancestor; IEA electronic annotation

Genes annotated directly (2):
- eft201 (translation elongation factor 2 eft201): involved in, IBA
- eft202 (translation elongation factor 2 eft202): involved in, IBA

Genes annotated directly: involved in, IEA (10):
rpp101 rpp203 rpp201 mef1 tuf1 rpp103 tsf1 rpp102 tef3 rpp202

Genes annotated directly: involved in, IEA; IBA (7):
tef103 SPOM_SPAC29A4.02C tef101 tef5 tif51 tif512 tef102

Further genes annotated to more specific terms (29):
- cpc2 (40S ribosomal protein RACK1)
- dom34 (translation release factor eRF1 family protein)
- efm3 (methyltransferase)
- efm6 (methyltransferase)
- gcn20 (AAA family ATPase Gcn20)
- guf1 (GTPase GUF1)
- hbs1 (translation release factor complex GTPase subunit)
- hel2 (ubiquitin-protein ligase E3)
- pth2 (aminoacyl-tRNA hydrolase)
- rkr1 (ubiquitin-protein ligase E3)
- rpp0 (60S ribosomal protein uL10)
- rps1701 (40S ribosomal protein eS17)
- rps1702 (40S ribosomal protein eS17)
- rps21 (40S ribosomal protein S21)
- rps2401 (40S ribosomal protein eS24)
- rps2402 (40S ribosomal protein eS24)
- rps801 (40S ribosomal protein eS8)
- rps802 (40S ribosomal protein eS8)
- rqc1 (protein Rqc1)
- rqc2 (ribosome quality control complex subunit Rqc2)
- rqt2 (ATP-dependent RNA helicase)
- rqt3 (CUE domain-containing protein Cue3)
- rqt4 (transcription coactivator Rqt4)
- SPBC460.02c
- SPOM_SPAC2F3.16 (ubiquitin-protein ligase E3)
- SPOM_SPBC15D4.13C (ASCC1 family protein)
- SPOM_SPBC18H10.09 (zf-CHY type zinc finger protein)
- SPOM_SPCC1183.02 (glutathione S-transferase)
- zuo1 (zuotin)
